bestrophinopathy
Mus musculus, Alliance of Genome Resources disease annotations

A macular degeneration that is characterized by central vision loss, an absent electrooculogram light rise and a reduced electroretinogram, has material basis in autosomal recessive inheritance of homozygous or compound heterozygous mutation in the BEST1 gene on chromosome 11q12.

Identifier: DOID:0050662
Synonyms: ARB; autosomal recessive bestrophinopathy
Parent terms: is a macular degeneration; is a retinal disease; is a Hereditary Eye Diseases
Evidence codes: IEA electronic annotation; TAS traceable author statement

Associated genes (1):
- Best1 (bestrophin 1): implicated, TAS (Best1<tm1.1Amar>) PMID:20053664 | implicated via orthology, IEA based on BEST1 (Hsa)
